Set: MAP4K5 human kinase ARCHS4 coexpression
Species: Homo sapiens
Database: Enrichr library ARCHS4 Kinases Coexp
Set type: genes whose expression correlates most with the named gene across public RNA-seq samples
Resource: http://amp.pharm.mssm.edu/archs4

Genes (299):
AADACL2, ABCA17P, AC007875.2, AC016700.6, AC019181.3, AC025335.1, AC136352.3, ACKR2, ADAM28, ADAMTS6, AGGF1P8, AGO3, AKAP19, AKT3, ALG13, ALG9, ANK3, ANKIB1, ANKRD28, ANKRD30B, ANKRD36C, AP002962.1, AP3B2, APPL1, ARAP2,
ARHGAP21, ARHGAP22, ARID1B, ASB9P1, ASH1L, ASPN, ASTN2, ATAD2B, ATF2, ATP6V1C1, ATP9B, ATRX, BACH1, BAZ2B, BMPR2, BRWD3, BTBD7, C1QTNF3, CARF, CATSPERE, CCDC30, CCDC88A, CCDC91, CCL11, CCNC,
CDC37L1, CDC42SE2, CDH11, CDK17, CDK8, CDON, CEP126, CEP68, CFAP69, CHMP1B2P, CHSY3, CLCN3, CLCN3P1, CLIP1, CLNS1AP1, CNOT6L, CNTNAP3B, COL10A1, COL8A1, CPEB2, CRIM1, CRISPLD2, CTD-2319I12.10, CTD-2336H13.1, CUL3,
DACT1, DCK, DELEC1, DLG1, DMAC2L, DMTF1, DNAJC10, DROSHA, DST, EDIL3, ELK3, EML1, ERLEC1, FAM74A4, FBN1, FLRT2, FRK, FRMD4A, FRMD4B, FRMD6, GAB1, GALNTL5, GAN, GJA1, GLIPR1L2,
GLTP, GNAI1, GNB4, GRAMD1C, GRAMD4P7, HELQ, HMGN1, HSF2, HSPA13, HTR1F, IGLV8-61, INTU, ITGA11, ITGAV, ITGBL1, JAM3, KATNBL1, KCNE4, KCNV1, KHSRPP1, KIAA1586, KIF28P, KPLCE, KRT8P33, LATS2,
LCE1E, LDAH, LDHAL6CP, LEPROT, LHCGR, LHFPL5, LLNLF-187D8.1, LRCH2, LRRC8C, LUM, LUZP2, MACF1, MAMDC2, MAPDA, MAPK8, MAPKAPK5, MBNL1, MDM4, MFAP5, MIPOL1, MORC3, MRFAP1L1, MYLK, NAA35, NAV1,
NEDD4, NEK7, NIPBL, NPM1P19, NSD3, ODF2L, OGA, OSTM1, OTUD6A, PABIR2, PACRGL, PAK2, PARP9, PCDH15, PCDHGA8, PCM1, PCMTD1, PCMTD2, PDGFC, PDGFRA, PEAR1, PGAP1, PHF20L1, PIEZO2, PKD2,
PNMA6B, POLI, POM121L4P, PPFIA2, PPIL6, PRAMENP, PRDM4, PRICKLE2, PRKG2, PRRC1, PTK2, PTPRD, PTTG3P, PUS7L, PYGO1, RAB5CP1, RABGAP1, RALGAPA1, RASAL2, REV3L, RFC1, RGPD6, RICTOR, RIMKLB, RP1-99E18.2,
RP11-115M14.1, RP11-1O7.1, RP11-244E17.1, RP11-248C1.3, RP11-259P15.3, RP11-401E9.3, RP11-407P15.1, RP11-437B10.1, RP11-524L6.2, RP11-56M3.1, RP11-57C19.2, RP11-739N20.3, RP11-749H20.3, RP11-802O23.4, RP11-9J18.1, RP3-391O22.1, RP5-1073F15.1, RPGRIP1L, RPL34P6, RPL5P6, RPL7P41, RUFY2, RUNX2, SASH1, SEC23A,
SECISBP2L, SEMA3D, SEPTIN14P2, SETP8, SGK3, SHOC2, SLC25A36, SLC30A9, SLC35D1, SLC44A5, SLK, SLMAP, SMC6, SMIM15, SMIM5, SPARC, SPAST, SPIN1, SPMIP2, SPOCD1, SRD5A1, SREK1, SRSF8, STAMBPL1, STXBP3,
TANC2, TAOK1, THOC2, TIA1, TJP1, TMEM212, TMEM268, TMEM45A, TMEM65, TMOD3, TMX3, TNFRSF19, TNKS, TOP2B, TOPORS, TP53INP1, TPT1P10, TRAPPC3L, TRBV11-1, TRIM13, TRIM22, TRIM52, TRPM7, TSPAN10, TTLL13,
UBLCP1, UEVLD, USP33, VPS13C, VPS53, WDR11, WHAMMP2, YOD1, ZBTB35, ZBTB43, ZC2HC1A, ZC3H11A, ZC3H12C, ZDHHC15, ZDHHC21, ZFC3H1, ZMYM5, ZNF25, ZNF326, ZNF518A, ZNF577, ZNF611, ZRANB2, ZSCAN30
